Organism: Mus musculus
Source: MSigDB 2026.2.Mm, GO molecular function

Members (27):
Pi4k2a, Bloc1s6, Rab38, Bloc1s4, Slc30a3, Ap3m1, Ap3b1, Hps6, Hspa8, Anxa2, Ap3d1, Ap3s2, Clhc1, Ap3s1, Aanat, Bloc1s5, Rab32, Dtnbp1, Sytl4, Hsp90aa1, Ap3b2, Bloc1s3, Ap3m2, Clta, Septin7,
Hsp90b1, Slc6a16

Set: GOMF_AP_3_ADAPTOR_COMPLEX_BINDING
AP-3 adaptor complex binding
Exact source: GO:0035651
